Organism: Homo sapiens
Source: ChEA3 tissue library, lymphatic
Content: genes co-expressed with the factor in samples of this tissue

Co-expressed genes (300):
DAPP1, ZNF829, ZNF675, BRWD3, C2orf69, SNURF, TMEM106A, SLC9B1, ZBTB24, TMEM170A, DTWD2, DDI2, ZNF431, ZNF736, ZNF841, ZNF470, ZNF614, ZNF627, ELK4, FAM74A4, PIKFYVE, JHY, CHST11, PRR14L, ZNF417,
AKAP10, P2RY10, CDC42SE2, PHLPP2, KLHL8, USP42, CCDC93, BRAF, SMCR8, FOXO1, ZNF782, ZNF770, GTPBP1, ZNF419, AC073052.1, ZNF518B, KCNG4, ZNF208, FOXJ2, SIN3A, ZNF510, RCOR1, ZBTB39, ZBTB11, SCAF8,
RBM48, SMYD4, NR3C1, ANKRA2, IGKV3-7, PHC3, FADS6, MARF1, MBP, CHD2, C15orf62, MYL10, TRAPPC2, POLR2CP1, ASB16, ZDBF2, RP11-548H18.2, POU2F1, DENND4A, ZNF264, RAD51D, HELB, CTC-412M14.5, WDR20, CA5B,
C12orf76, TRAF3, FBXL20, ZNF253, CEP350, ANKRD20A19P, STMN1P1, ALG11, RP11-255H23.2, MORN3, ZNF708, ZNF430, NR2C2, GPBP1, ZNF506, ZNF20, TRIM23, ELF1, CRIPTOP6, MLANA, PSPN, CPEB3, TBX19, EVI5, COL19A1,
N4BP1, SLC25A53, SFT2D3, RP11-216N14.7, R3HCC1L, C20orf144, PHF12, PDILT, CD80, IGHV1OR15-3, ZNF525, KAT6A, PPP1R3E, EFCAB13, CSTL1, CAPS2, ELMOD1, DUSP8P5, SRSF8, ZBTB25, CNGA1, CYP2R1, HNRNPA3P6, IRAK1BP1, AGO1,
TTC23L, CRIPTOP5, GIGYF2, C17orf67, NIN, MTF1, MRO, SLC16A10, CTD-2561J22.3, SELL, PUDPP2, TCP11L2, CTD-2026D20.3, CBX3P9, RP11-117N2.2, GNRHR2, INVS, RP11-46A10.6, CRLF3, EVI2B, AC004980.7, ZC3H12D, MAP3K2, ZNF786, SNX27,
DISP1, USP34, RP11-472B18.1, RP13-383K5.4, MPRIPP1, EIF2AK3, SLC35D4, ZNF394, RP11-326E7.1, RP11-540D14.8, RP11-261C10.8, FTH1P11, ZFYVE9P1, KRT8P31, RP11-228M15.1, RP11-397G5.2, CTC-329H14.1, MEMO1P1, PCF11, SOAT1, FPR2, RPL36AP48, TPM3P9, RFFL, RC3H1,
TBC1D3JP, ZFAND4, RP11-536C10.12, MORC3, LRFN1, TET2, TLR6, UBR5, ACSBG2, TCEAL6, SUDS3, NAP1L1P2, THRAP3P1, KMT2A, PRDM2, UNC93B3, FABP5P11, OR14K1, RBBP5, DNAAF8, RNF38, RPL13AP25, CASP14, INO80D, CSNK2A2,
CBX3P1, HK2P1, IGHV3-62, U47924.6, LCOR, AC068522.4, UBN2, PTGES3P1, DDX6, ZNF528, RPL26P19, ZNF721, RP11-329A14.1, CNR2, NUP58, ZDHHC2, PILRA, ZNF699, ZNF652, ZNF177, REL, NIPBL, REM2, TGIF2-RAB5IF, EPB41,
UBE4B, BUD13P1, C12orf42, MTPAP, GATAD2B, ZNF37A, PCDHB11, VDAC1P4, TAF9BP1, ZHX2, GALK2, PGBD4, SETD5, CNOT6L, FTH1P10, CRYBG1, CTBP2P8, RP11-648O15.1, CCNT1, KDM3A, ZBTB34, NPM1P39, CCDC186, STK4, ZNF101,
PCNX2, H2BC19P, ZNF273, KDM2B, DDX18, TUT4, RP4-635A23.4, PARP4, ZNF571, SMCHD1, RP11-526A4.1, SLC38A1, FTH1P12, ZNF835, TBC1D15, KMT2E, KANSL1, NKRF, ZBTB43, SPAST, ZNF773, ADAM3A, AKAP11, LY9, GCC1,
RP11-100N21.1, ZNF549, MED13, ZNF552, LNX2, USPL1, BAZ2A, ZNF250, MR1, MS4A6E, UBXN7, ZNF514, ATXN1, YTHDC2, TMED8, FTH1P20, LRP2BP, ADNP, TMEM154, SBNO1, PRRC2C, OMA1, ZNF780A, AFTPH, ASH1L

Transcription factor: ZNF14 (zinc finger protein 14)
